Organism: Caenorhabditis elegans
Source: Gene Ontology annotations
Aspect: biological process
Evidence codes: IMP mutant phenotype; ISS sequence or structural similarity

Genes annotated directly (2):
- dpy-23 (AP-2 complex subunit mu): involved in, IMP PMID:18160346
- mig-14 (Protein wntless homolog): involved in, ISS (part of positive regulation of Wnt signaling pathway) PMID:16678096

GO term: positive regulation of Wnt protein secretion
Any process that activates or increases the frequency, rate or extent of the controlled release of a Wnt protein from a cell.
Identifier: GO:0061357
Parent terms: is a positive regulation of cell communication; is a positive regulation of signaling; is a positive regulation of protein secretion; is a regulation of Wnt protein secretion
Regulates: positively regulates Wnt protein secretion
